Disease: Ocular Hypertension
Species: Homo sapiens
Database: Comparative Toxicogenomics Database
Identifier: MESH:D009798

Therapeutic target genes (2):
- DDIT3 (DNA damage inducible transcript 3): PMID 24691439
- MMP1 (matrix metallopeptidase 1): PMID 20089869

Marker or mechanism genes (2):
- SH3PXD2B (SH3 and PX domains 2B): PMID 28719234
- NR3C1 (nuclear receptor subfamily 3 group C member 1): PMID 17563720
